GO term: GMP salvage
Species: Bos taurus
Database: Gene Ontology annotations
Description: Any process which produces guanosine monophosphate from derivatives of it, without de novo synthesis.
Identifier: GO:0032263
Parent terms: is a GMP biosynthetic process; is a purine ribonucleotide salvage
Aspect: biological process
Evidence codes: IBA biological aspect of ancestor; IEA electronic annotation

Genes annotated directly (4):
- ADA (adenosine deaminase): involved in, IEA
- AMPD1 (adenosine monophosphate deaminase 1): involved in, IEA
- E1BA06: involved in, IBA
- HPRT1 (hypoxanthine phosphoribosyltransferase 1): involved in, IBA
